19050837-Table2
Homo sapiens, Harmonizome dataset GeneSigDB Published Gene Signatures

Study: PMID:19050837
Link: http://genesigdb.org/genesigdb/signaturedetail.jsp?signatureId=19050837-Table2
Set type: PubMedID
Association: gene-PubMedID associations by PubMedID of publication reporting gene signature
Measurement: association by data aggregation

Genes (24):
ARMCX1, B9D2, BABAM2, CALCRL, CFAP20, CIAO2B, COMTD1, DPP8, DYNLT1, EPOR, GALNT1, MED29, MRPL20, NRIP1, PRTN3, PSMB9, RUNX1, SMC4, TADA2A, TAF5, TIMM10, TOX, TPGS1, ZCCHC10
